Organism: Homo sapiens
Source: Enrichr library Jensen TISSUES (part 6 of 6)
Set type: genes or proteins expressed in a tissue or cell type
Resource: http://tissues.jensenlab.org/

Genes, continued:
MCM3, ZNF503, DRC9, SBSPON, BARHL1, TMEM181, TBXAS1, OR13C4, ATP9B, ZBTB47, GYPE, PDCD1LG2, GAS2, CHEK2, SNX19, PROS1, TPGS1, EIF3F, CD63, CT47A7, ZNF774, TBCK, DLC1, LY6E, CRISP3,
GTF2H1, RBPMS, GHRL, GPR183, UXS1, ISM1, C9orf78, CAMK2N2, RCE1, PLEKHG1, PDCD5, SEC22C, ERP27, SRSF11, ADGRG5, ZNF530, CRTC3, RDH16, ANKS3, GGH, HCFC1R1, ERF, IKZF4, DYNC2I1, KRT26,
FIRRM, KHK, TNFRSF1A, HNRNPM, AADAT, AMOT, TLE6, DDR2, COG3, DUSP23, GZMH, NBPF3, WDR18, SLC26A6, SLC25A39, CEP164, RARS2, E2F3, NEURL1B, ALX4, MYO1A, TTC5, ABHD8, GTF2H4, LAX1,
CSHL1, RETREG3, SSR2, CLIC5, TPT1, SEMA3A, CST1, EMC4, ZYG11B, FXYD6, GSX2, PABPC5, MINDY3, RNF40, PCNX3, JMJD8, EIPR1, BRD3, TXLNA, FBXO25, CCDC12, FAM20A, DYNC1I2, ATF6B, SPRY4,
TRMT10C, POLR2B, MARCKSL1, APOL4, NAP1L5, S100A6, P2RY1, FEM1B, ADCY4, AURKA, SULT4A1, SERPINB8, NFIB, VGLL4, ADCY7, CLDN7, HABP2, TERF2IP, CLSTN1, NXF5, IKBIP, MCEE, RASSF8, XRN2, FBXO3,
ZNF783, DPP7, NBN, SPARCL1, KIDINS220, HOOK3, LARP4B, GINS1, KCTD9, AUH, ECH1, VAMP5, FIBP, DNAH14, HELZ, PARK7, MAPK3, SERPINB4, FRRS1, ZBTB40, DCUN1D4, GUCD1, RIMS2, THOC2, SUPT5H,
SEC61B, VDAC2, TRIM7, RNF180, TSPAN3, CAPN2, TTF2, AFAP1, E9PJI5, ZNF781, HYAL4, RIDA, FRMD3, ARTN, CALU, HACD4, LOH12CR2, TMEM82, STPG2, RBBP5, MMRN1, SCARB2, ZSWIM8, TRMT44, MKRN1,
FAM151A, UBAC2, DRC3, NXF2, SIX4, CENPM, DNAH6, TASOR2, RANBP9, CYTH2, CRYGD, ANKRD34A, MYRF, EIF2S2, MAT1A, AGR2, ARPP19, MUC6, GPSM3, AIRIM, NEUROD1, TRIP13, TUBAL3, LIX1L, TPMT,
LGALS3BP, SUN5, TUBA3C, PCSK1N, CIMAP1A, NUP107, ZNF185, DGKG, EPHB2, ERCC8, BRAT1, LRRTM2, ZNF804B, MMP2, VPS41, ERAP2, KDELR3, HLA-B, TCEAL1, USP16, SLC35A5, RRBP1, SCARF1, EXTL2, SNAP23,
BTBD18, NGB, LINC01556, SLC29A4, PCGF2, HBZ, BCL2L12, CFAP100, ALPK2, DDX6, EIF3M, HGS, CD79A, LBR, MTFMT, SSBP2, ENDOV, SNX9, FOLH1, EEPD1, EYA4, MMP23B, ANKS1B, COL22A1, IFT88,
DESI1, RPRD2, HECTD2, REG4, UBE2R2, IRS1, DAAM1, HS3ST4, CEP43, OARD1, ANGPTL1, GNG5B, STX6, CDC16, MCM7, PXMP2, GRID2, METRN, PIP4K2A, S100A2, ANKRD12, MAF1, TRMT11, TTLL2, MBD3L5,
CFAP54, DAZ4, TASL, AASDHPPT, SMAD4, TST, USP54, USP9X, UBA52, THBD, KRT71, ZNF385B, PRMT5, KIAA1614, FICD, FFAR4, PHF24, ZNF740, SCGB3A1, PHYH, LCP2, AP1M2, HEMK1, PCP4, C1QL3,
SCN4A, NKX2-8, TPK1, C18orf54, TNMD, ARHGAP17, SLC39A5, REPS1, SLC47A1, PACRGL, POLR3G, ZNF675, LYSMD3, PWP2, SMARCA2, ELL2, KLC2, CHRNE, PIGS, R3HDM2, APOA1, REG1B, SLC52A1, GOLGA6L9, SLC2A3,
QRFP, GPC2, PEBP1, HMGA2, C17orf58, HS6ST1, ZDHHC21, ANKRD20A4P, MFN2, CIB3, H2BC21, PDCD10, CLASRP, DYRK3, PHLDA1, ADGRB2, HLA-DMB, RCSD1, HAMP, HHEX, TSC22D3, PRR30, SRRM1, PDGFC, ASH2L,
ALDH4A1, RAPH1, ZFY, MALL, GPR65, CHD4, CPNE5, PWP1, SV2C, FOXA3, CXXC4, CRACR2A, CEL, WWC2, MED28, SPACA1, ARMC8, PLD3, COL6A1, COL12A1, EEF2, SMPD1, KDM1A, RASL11B, ZNF831,
PGA4, DPAGT1, C20orf96, CCDC51, MASTL, AEBP2, SLC6A2, SLC12A7, AMDHD2, MPP2, SLC22A23, TTLL3, KIF11, ABCA4, MRPS9, PDCD11, TMEM266, WDR87, UBE2F, LOC100506302, GTF3C2, ATP8B3, LDHC, SNPH, PXK,
AP1G2, GOLGA8Q, LRP1B, HTT, SPATA31A3, KAT2B, LAMA4, KBTBD7, CCR5, CCDC88B, NFIC, CXCL8, CTAG2, CDH11, IL13RA1, KRT73, IGSF6, HLA-DPA1, ALDH1A1, RBM10, UBE2Z, CLEC1A, POU2AF2, TCEAL9, DMGDH,
UTY, GP5, CTAG1B, CLDN18, NIPA2, GFPT2, IL2, CEP135, GYS1, SPG21, UTF1, EFCAB11, HDAC6, HDIP1, ATG14, EXD1, MAS1L, GSN, USP31, MTRES1, PHOX2A, SLC35G1, MEIS1, ME1, HLX,
MORN3, MANEA, TWF1, DDX25, IRS4, DOK3, RFK, CLEC3B, WDR17, LIPT2, NKX6-2, ZNF682, XBP1, PDSS2, LMOD3, ZBTB18, TSLIG3B, VILL, RANBP6, RNF182, ITM2B, NKAPL, OSTF1, POLD1, TSPAN32,
AXIN1, HSPA14, MEIOB, EVI5, CXorf58, NFKBIZ, CDH23, NPY5R, PAIP2B, ZBTB33, PTP4A1, IGHMBP2, DDAH2, MED19, GPR161, MIS18BP1, SNURF, KPNA6, ANGPTL4, GEMIN5, TMA16, IL34, SNRPF, PDE3A, CDK20,
PSEN1, NAP1L4, MSANTD3-TMEFF1, TOLLIP, MAGEC1, QDPR, VANGL1, OSTN, SLC26A2, ADAM9, SZT2, EIF2AK3, NEU3, CRYM, TDRD9, CYP2E1, TPSD1, AK2, PPP3CA, RPL26L1, TMOD3, ANKLE2, FOXK1, PEX11A, SOWAHD,
TMEM240, HARS1, RGMA, C9orf72, PTX3, SLC51B, CASK, ESPNL, ANXA9, DDX59, EIF2S3, HMOX2, POC1B, LYZ, PIN1, PALS2, VPS13B, DGCR8, ARMC2, MED10, MVD, HERC4, NSL1, TPPP3, SPRR2E,
WDR74, GAGE2E, MPDU1, OSBP, ZNF770, MZF1, PDZD9, ZNF582, HMGN2, ARL5A, MCL1, CTDSPL, DYNC1I1, KCNIP1, OR51A2, FOXH1, ELANE, TBC1D9, GATC, TIPE3, PLIN2, CLBA1, ENOPH1, MAP7, SEMA5B,
TMEM42, TMEM101, IMMT, RAPGEF3, C1orf220, DNAAF2, FKBPL, MPG, CHST10, TMEM200A, BLMH, FZD10, FAM234B, CNBP, DEUP1, ATP8A1, FES, USP48, BSPRY, ZNF2, ZNF346, PTGS2, ZNF189, WASL, KDM3B,
MYO5B, TCP11L1, ID1, TANGO2, CCDC102A, TLCD3A, CNP, PPIL2, LAMP5, IL7R, TMC6, TSNARE1, MLPH, CDC42BPB, TGS1, SDK2, APCS, USP40, TMEM182, TMEM50A, SEBOX, CHTOP, SEC14L2, ZBTB25, ZNF385D,
FAM114A2, H2AC15, AAAS, SKAP1, HAGH, CTAGE1, BRD4, SNRPD2, COX18, NPRL2, TXNRD2, NACC2, TSPAN17, PTGES, SLC16A10, GPNMB, GEMIN8, WBP1L, CENPH, MICAL1, SPDYE4, CDC123, PIAS4, KIAA1958, BPTF,
STK11IP, MCM10, PTAFR, MAP4K3, SYNPO, FUBP1, CHSY3, CPNE3, TNR, DOK4, TSTD1, PFN4, EIF4E, CTSL, DTNBP1, OSBPL6, ECD, TMEM74, PFN1, RBMY1E, LALBA, ARSD, PSMD13, RERGL, RAB36,
CYB561D1, SAPCD2, WDR27, MID1, TEDC1, NUDT19, SETDB2, LILRB1, FAM204A, TMEM183A, GNPNAT1, GLIS2, SPANXB1, CD83, MAGEF1, LNPK, PGBD1, RNF26, F8VRJ9, MSC, RAB6B, UTS2B, DENND3, CDC73, ZNF788P,
ADH5, AKR1C2, ANAPC1, TMEM14C, LLGL1, FUCA2, ZSCAN32, WSCD2, GSTA2, SETX, CFAP45, GABARAP, CCNB3, DTYMK, ZGRF1, AK3, SEC24A, POLR3E, ENPP6, SEC63, MPHOSPH8, CRCP, IFT52, SH3PXD2B, MIF,
GDF5-AS1, GPHN, SLC43A3, SHMT2, EPN2, RHOH, GBP2, LRRC4C, MBD2, FAM53B, SNF8, STEAP1, GRB10, CUL5, RPRD1B, PRH1, RPS27, TRAK1, XRRA1, KLHL34, ELMO1, ZNF732, DGKI, TIMM50, PRR18,
FOXJ1, SKA2, C7, LRG1, MT-CO2, IRF9, KIF14, PPP2R5C, TICAM1, CYP24A1, SPRING1, SLC25A14, RPS4X, IDNK, BOC, ZHX1, MAPK7, ABL1, KLHL14, VPS13D, LTK, OCLN, CCT4, BTBD8, CLIP4,
PTRHD1, MTR, ASPG, OR2L13, ALPL, SLU7, CC2D1B, PNKP, GOLM1, SPATA25, RGL4, VSNL1, PAG1, TIPE1, TMX3, CERS4, OR11H1, KRT20, SERPINA10, PCSK9, LYRM1, HOXB4, SYT4, PIWIL1, VAMP8,
TIGD6, ABHD17A, SRD5A1, FGF17, RBM25, PABPC1L2A, DIP2A, IMPDH1, SEPTIN2, TMEM255A, CD2AP, PTCD1, BRPF1, RPH3A, TMEM18, PIK3R3, INHA, MYC, GPR176, CRNN, GIMAP1, CCDC178, RCOR2, CHID1, DHX15,
BICC1, EPHB1, NECAB1, SNRPD3, PPM1N, CBX2, NR5A2, ANKRD28, CFAP410, SRCAP, COL5A1, MAP4K2, CD96, AKR1E2, PSMA3, ZNF775, ST20, P2RX6, CDKL4, MLF2, SLC37A3, LEPROT, RNF11, ATG101, THSD4,
KANSL1, ENAM, HTRA4, SLC35F4, GRM8, FABP1, PASK, TSPAN9, ARFGAP1, KCNQ2, BOK, PPFIA2, LOX, DNAJC8, THOP1, SH3TC1, NSMAF, SPAST, RTCB, ZNF467, PGM5, RHBDD2, TUT7, U2AF1L4, KHSRP,
MKKS, ZNF438, MFSD2A, CYBB, HPF1, JMJD7, CCDC62, THEM6, FANCE, RYR1, RRP1, MTMR10, TTC3, MAMDC4, CCNT2, C1QC, TTN, FAM110B, GGA1, TAFA2, ENO1, MED13L, INKA1, ZNF367, ZNF136,
NTN3, LCN8, GPATCH8, PRKDC, ARHGAP18, ABI1, MUS81, ZNF629, MAML3, MTERF1, DCK, ADH4, A8MUH5, TCIM, FBXW11, SCN4B, MAB21L3, GNAL, PC, LRRC42, OPA3, ACTR10, MYL6, HSCB, NDNF,
COL20A1, ARL6IP4, WIPI1, EPC2, TCN2, IFRD2, GPR152, PKD1, WASF3, TRIR, POLR3D, PLEKHG4, UBE2U, GOLIM4, PF4, WDR83OS, PLN, SLC4A11, RO60, NXPE4, ZSCAN31, SYTL3, GRK2, KLHL3, PSMB2,
BPNT1, DPY19L4, CHM, ALAD, PARP4, SMARCB1, FRAT1, CHD2, VCAM1, DOK2, PSMB3, NFATC1, ATP6AP2, STC2, STAMBPL1, CYP21A2, PLA2G15, ITIH1, C9orf40, HIC1, WDR41, SLC18A2, MIX23, H2BC12, C15orf61,
ZNF649, PPP5C, MTBP, RNF17, TIMM23B, KRT23, RAB43, NAT9, DCLK3, ABCC10, PABPC1, ARHGAP33, ERICH1, POLR3B, H2AC6, GSTM1, KTI12, ARHGAP11A, ACBD4, TMTC1, POLQ, ACKR1, CCDC191, HSD17B10, LRRC8A,
YIF1A, RNASE3, ECM1, PTGER3, JMJD6, RTN4IP1, ZDHHC17, ARFGAP3, AZI2, VAMP2, CDA, SUPT4H1, STX3, GHDC, TRAPPC3, MOSPD2, ZNF202, ZMAT1, ITIH5, MAPK8IP3, SORT1, EP300, C11orf24, AKR1D1, MTREX,
GPATCH3, BMP6, RRAGB, TTC9C, SIRT4, SLCO2B1, ARPC1A, RNF39, IRF2BP2, CFAP299, CANX, SERF1B, LEUTX, F8A2, SLC26A4, CDCA8, AP3S1, ZRANB2, ADIPOR2, FKBP5, EPPK1, METTL1, PEF1, GSK3B, LINC02089,
HCFC1, DST, PHF1, FAM117B, PLCL1, ACTBL2, SRPK1, STYX, GPR141, IDI2, ZGPAT, RHEB, PDGFD, TRPM8, SCPEP1, PTMS, EYA2, NUDT6, CASS4, OSER1, GTF2F2, MAGOH, SLC35E2B, SLC2A4, PANK3,
BLOC1S1, SEC22A, SPIN2B, LINC01590, SLX4, EPM2A, ZNF300, TAFAZZIN, HBB, TENM1, CCL23, F2R, ODF2L, MIMS2, COMMD4, ITPRIPL2, DOCK2, THAP9, SYP, DHRS13, WDR37, IGFALS, LOC100134091, MAN2A1, MROH6,
NKX2-4, MAP3K19, PAGE5, POTEF, SLC9A1, GANAB, FDXR, UBE2L6, VPS16, RILP, DCAF13, ZNF488, CKMT2, SQLE, MTMR7, Q9HAZ8, ST6GALNAC6, PATJ, COPS5, RABGGTB, SGTB, GPX4, PHPT1, BZW1, GBX1,
GPN3, CDKN1B, TLCD5, ZNF433, TLR7, FAM91A1, GLUL, OPN3, SCO2, TTYH2, SP140, PCOLCE2, PAGE2B, CHRDL1, NFKB2, SHROOM4, FMO1, GAN, PRODH, NAGLU, KCNJ15, PIP5K1C, ATG7, ACTR8, KLF12,
RASGEF1A, INHBE, HTR2C, EXD2, TMEM221, RAB4BP, MAP4, THBS1, ALG6, PPIA, CYP7A1, LRRFIP2, SYCP3, ASB8, ZNF841, BABAM1, TMEM150A, NICN1, GAD2, CEP128, FAM184A, HPX, MDH2, LRRC45, HCRT,
SEC11A, LCP1, HNRNPH3, FAABTP, EXOC7, PTPN20, CBFB, ORAI2, MEX3D, PHLDB2, PRPF6, TMEM190, STK3, THEMIS2, PLEKHA3, ACCS, RECQL5, STRA8, TTI1, FBXL17, CHFR, SLC35F5, TMEM267, SYN1, TEAD2,
STK32A, CXCL11, NT5C3A, FBXO4, MRNIP, ANKAR, MALT1, FCN2, TTC17, PNLIP, SLC4A3, ERCC6, LINC02694, SNAI3, ZNF835, RPGRIP1, GET1, CELF6, MRPL39, WRNIP1, ZIC3, MIGA2, PLAG1, BCAS3, PRORP,
GRID1, CD93, CD200, RTP2, MOCOS, RBMY1D, DLG5, COX6A1, COQ7, KRT28, H1-8, ETFA, KLHDC2, WDTC1, SNX10, ATF5, VSTM4, FBXO6, CHD3, PHEX, CHD1, RPL9, ATP1B4, CDC5L, ARFGEF1,
POLR2I, MRPS26, SLC25A21, PIEZO1, SPDL1, WWOX, CNOT4, TCFL5, NBEAL2, SIRT5, CDH8, TRMO, MCCC1, ITGAM, TMEM129, SHFL, MRAP2, PPWD1, PFN3, DMBX1, IGF1, ACTR2, ZNF860, TTLL5, ZNF85,
CXXC1, PLBD2, FSTL4, TPRG1, ELP5, EMX1, GNB1L, LRRC40, ZSCAN5A, PPIL4, SPATS2, SMG8, ID2, PCDHB8, PDE11A, ALDH1L1, APPBP2, TEFM, XKR8, C2orf69, MAFK, ASF1B, LYRM7, TBL1Y, GRIA2,
DNAJC5, RER1, ABCD1, TERB1, TNFRSF14, NRBP1, POFUT1, BIN2, FMOD, EEIG2, ADAMTS15, PIGZ, ATP1A1-AS1, TONSL, CSNK1D, ZFR2, PARD3, SEPTIN5, UCP3, GRIK5, KRT7, RBP1, PGAM1, ART3, BICDL1,
SIPA1L1, FAM174A, AP3M2, HMGN5, DIPK1A, F11, SH3BP4, TIMMDC1, MYH1, SENP5, HSDL2, CCDC43, CALHM2, FAM107A, HECTD4, ZBTB5, EFNB1, SLMAP, RASGRF2, ABCC8, M1AP, ATP2A1, AADAC, RBL1, ZNF431,
BIN1, PHF19, E2F5, GSTM4, ZNF416, MAP3K11, AGPAT5, NFX1, USP34, CDS1, URM1, TNNT1, TGFB1, MFRP, EIF1AY, ANKRD18B, EIF2AK2, GALP, ATP5PO, TSG101, ATP8B2, HOOK2, ZNF22, RSBN1, BOLA2,
PPM1L, NAIF1, RNF149, BIN3, TMEM63B, CDKAL1, YPEL4, NEDD1, IFT25, DACH1, MAPK6, MED31, RCBTB2, ACTR5, CARD16, FAM76A, ZDHHC23, SYNGR4, LOC728763, GBP1, TTC6, SLC24A3, ADRB3, SLITRK2, SH2D4A,
SLC19A1, PANX1, MTMR12, WDR31, CR1, AGRN, ABRAXAS2, OTP, REC8, CYP8B1, TP53INP2, TBX2, FGD2, POU3F4, TBC1D22B, CAV3, ASNSD1, HRNR, CASP10, SLC23A2, RGS16, BAX, ZNF490, ACKR3, EMB,
C2orf66, GJB5, TBC1D1, NRG1, PAK3, MPZL2, KRTAP27-1, SACK1H, SMAD5, SAMD8, RPLP1, ENPP5, ZNF575, ZNF701, OTUB2, LONRF1, SNRK, MTRR, P3H2, PHKA1, TCEAL4, ALPK1, CARM1, TSPYL2, ALKAL1,
ACLY, TMUB1, SVBP, ACVRL1, TRIM66, PPIAL4C, MAK16, SIGMAR1, FAU, SLC25A53, C7orf25, ASIC3, MAFB, DPP10, WDFY3, CTNNBIP1, ENHO, NEUROD2, MAPK8, UQCR10, HCAR2, GNB3, PALMD, AGAP10P, VAMP3,
NDUFA3, CATSPERQ, ESCO1, SETDB1, MPC1, NDUFB7, CASP1, NOP56, USP37, ZFP62, CTSS, MIS18A, C16orf96, SPMIP5, IDE, ZMYND11, GPRIN1, TPPP2, S100B, COL7A1, GPRASP1, MYLK, CST9L, PORCN, DPY19L2,
CLCN6, HBG2, GSC2, NXPE1, KIFAP3, HAVCR2, LTBP4, PPARGC1B, OR6P1, CACNG5, ENKD1, MZT1, AGAP9, TRPS1, ANKRD20A2P, ST6GALNAC3, FOLR2, TLE2, CXCR2, IFIT3, CLEC4M, ARHGAP12, MYOM3, MGST3, ARHGEF1,
KLHL35, FIP1L1, ANTXR2, PRPF8, LUM, MED15, SPRY3, CDRT4, CAMP, THOC6, ROCK1, WASHC2A, SLC75A1, UBE2V2, DONSON, SYT6, RHOT2, DAZAP2, C2orf80, RALGAPA1, PLET1, CNTNAP3, NSDHL, C2orf81, VMA12,
DNAJA1, CCL8, DNMT3B, RIOX2, XRCC2, DHX35, TULP3, SFXN1, CRYGS, CDX2, PRKCA, OBSCN-AS1, USP43, KIAA0513, PET100, EMILIN3, RRM2, TTYH3, UQCRB, SLC6A8, PPP1R14B, MTERF2, HOXC9, REM2, HSD17B14,
GPRIN3, DYNLT2B, UFSP1, GIPC2, OR10G8, AGFG2, TOP6BL, SYT13, PPP6R3, WDR35, ETFBKMT, BTBD2, SCG2, PSMA8, CCDC34, TRAM1L1, CD2BP2, LEP, MYL2, ZHX2, CSF2RB, DNAL4, TLL1, NOTCH1, NBPF6,
NCSTN, SLC25A23, SULT1C4, MROH8, CALML6, ZBED11, PI4KB, ZNF57, HEMK2, ASF1A, COPS7B, RANBP17, PHF21A, ZNF284, HOMER2, PARVA, AXIN2, EPHA7, IPO7, EIF4EBP1, PSMD14, RPS28, UNC93B1, HNRNPK, GRPEL1,
ZC3H12A, SEC14L6, PCDHAC2, ACSS1, CT47A2, ZNF750, OR13C8, SYTL2, OR1K1, SH3TC2, DDX20, CPLANE1, C9JYP6, GGNBP2, LEO1, GSTA5, DENND5B, EIF2B4, INPP5K, TAP2, ZNF844, SEPTIN11, NUP205, GRK6, C10orf95,
PRRG2, RIGI, PDXK, WDR81, IFIT2, TPO, CACNA1S, DUSP28, CCDC6, H3C12, YWHAE, H2BC5, ALG14, KCNG2, LAYN, GUSB, XRCC5, MFSD1, NUMA1, HAT1, MAD2L1, DNHD1, CPPED1, PKM, SRPK3,
COL4A1, DRAM2, AKTIP, RFESD, AGFG1, SOBP, HARBI1, AMZ2, MRE11, YKT6, LLGL2, PIP, PIK3CB, FBXL18, TOR1A, LINC02902, CCT6B, CTSC, NUTM2D, UBE2S, CCDC190, IER5L, ZNF207, ZNF48, CRYBG1,
SLC7A8, PLCD3, MARCHF8, MIDEAS, SKA1, ENOX2, TARBP1, THRB, LEMD2, KRABD2, OSM, PRDM11, KRT15, EIF5B, GBGT1, NBPF4, ZAR1L, C5orf63, ACOT8, TRAF3, XAGE3, NUP214, ZMIZ2, P2RX1, RWDD4,
ENPP1, FLJ00096, SEPTIN4, IKZF3, ZNF461, DCP2, B4DUG6, KLHL2, ATXN3, MKRN3, ZP4, TMC7, SCML1, HDGFL3, POGLUT1, TUBA3E, OS9, MYL12A, BCDIN3D, TBPL1, H2BC7, PARS2, CHLSN, CHN2, SH3GLB1,
H1-6, POLE2, PDCD4, ZNG1E, ERP29, RUFY1, ITPRIPL1, SCD5, ZSCAN9, SEMA3F, COCH, TEX10, HGH1, FTL, RTKN, VCAN, FOXK2, CCBE1, RPS17, SKIC3, KRIT1, SNUPN, CCNK, LRRC37A, USP17L27,
HEXD, ZNF174, RIMBP3, CCDC47, OPN1SW, ZMYM1, LRTM2, LRWD1, B4GALT3, MT1G, G5E958, ISCA2, APEX1, MED7, ORAI3, CCDC7, ADAMTS13, CREBL2, SKA3, HOXB8, NUB1, ALKBH3, GRM1, ZNF474, HDDC2,
TTPAL, PDRG1, ATP7A, SLC12A5, TRIM4, FOXF2, SPG7, CD101, DYNC2H1, ZFHX4, HAUS5, TPD52L1, SEC14L3, RPL30, SLC15A4, NUDT12, EPS15, GALNT17, LRRC1, DARS1, DYNLRB2, SPARC, SLC71A2, LARGE2, RPL10L,
ERC1, CEP55, BPIFA3, GEMIN4, PIGH, SLC1A7, KRT6A, LYPLAL1, DRAXIN, MRTFA, SLC30A1, CNST, PSME3, NPHP3, POLR1H, HFM1, CCNJL, COMMD2, GLIS1, CCDC183, HK2, RNF141, C6orf163, MGAT5, SSRP1,
BBS5, TRIM5, SOS2, ST6GALNAC5, RANBP3, AVL9, ZNF791, CPS1, RAD52, RFC1, DCTN2, DOCK6, TRIM69, CCK, RASSF6, LMTK3, RPL7A, ORC4, TMEM62, GABPB2, TINAG, TMEM135, PRC1, PDK1, EFR3A,
ARMC5, MICB, INVS, STIP1, RAVER1, TUBB1, SLC16A12, FUNDC1, PELO, H1-0, NEMP2, CD209, CEP170B, DTL, SERINC4, RHEX, MEST, PPP2R3A, QSER1, ATG2A, DPYSL3, APAF1, EFHB, FKBP6, NUDT9,
PRDM10, GIGYF2, RYR3, ABCC1, ZC3H6, TLCD4, KCNIP3, BLOC1S2, BMP3, OTUD6B, PUF60, ENDOD1, SLC16A9, MTMR2, POMGNT2, GPAM, N4BP2, NINJ2, ATP6V1E1, ARL10, OR5K4, EMC2, LAMB3, CAND1, NUTM2A,
PPP2R2D, SIRT7, CARS1, NCK2, FAM167B, MGST2, GOT2, POMZP3, NOMO1, PROSER1, GAPDH, RBCK1, MAP4K4, BCAM, TRMT2A, PARD6A, ASCL1, SMAP1, SGCB, HNF4G, NGEF, PPP4R4, JADE1, ERCC1, GLT8D1,
USP11, CRLF3, HAX1, MMACHC, CEP85, TRIM44, PDZD8, ESX1, MELTF, PDGFRA, TBC1D15, SLC3A2, ZNF154, CYSLTR2, C1orf216, RAP1A, ABCF1, RHOG, FASTKD2, RGS22, BAD, SPINK5, APPL1, IER3IP1, HEBP1,
PARL, DIO1, ZW10, DKK3, TSPYL1, IL36B, CFHR1, RBM4B, ROBO4, TTYH1, PHF5A, TIMM13, F2RL1, MIA3, FBXO34, CEACAM21, SLC17A5, TBC1D25, LEPROTL1, APBA2, ZNF311, RPL19, RPS15, SREK1IP1, CNTN3,
TCERG1L, CCP110, ZNF423, IFI27, LRRC57, ZBTB46, PYM1, ITGAL, KRT78, PTPN22, GPR180, CACNA1H, SIN3A, ZNF286A, HOXC8, PES1, CCDC81, LTO1, TCF20, RHOXF1, RPL35A, CLIC4, KATNAL1, LAMTOR4, ABCD3,
PFKFB1, DDX21, ATP2A2, LYG2, LORICRIN, RTN1, MAP2K4, MYH14, CLTB, HOXA4, RPL23A, MIR9-1HG, SRSF9, EDIL3, MYH15, FUT4, CIAO3, RPRML, MAP3K7, AFDN, DPH6, CDKN2D, SMR3B, RNF139, GTSF1L,
CERT1, MAGEA8, EIF2A, OXCT2, HERPUD1, VPS37D, C2, CEP152, SETD1B, PLAU, ERO1A, SRP14, MARCKS, NAPG, MORC1, KCNA10, SEMA3C, CFAP157, GPATCH2L, TSEN34, ARF5, SCYL3, CDHR3, JTB, KHNYN,
SYPL1, BRD8, NINL, F5H898, CLEC2D, KRT36, LSM7, TESK1, UBQLN1, HNRNPL, ZNF597, GIMAP7, CEP41, AIF1L, LAPTM5, CA10, FETUB, BIRC5, SAA2, MEX3C, DYNC1H1, PLA2G5, NECTIN3, GNG11, ORC6,
TMCC1, APOBEC3A, RAB40A, ZBTB22, ZBTB1, ZBTB4, ERICH2, TKFC, SHOC2, P4HB, INPP5D, FAM241B, INTS3, SNRNP70, ALDOC, NR2C2, GSPT2, NCAM1, CYB5R5, COL5A3, C18orf32, ZNF229, ZDHHC18, ATP11C, PRSS50,
OPA1, RAB13, OSMR, TPP2, DMAP1, MBTPS2, PCED1A, NKIRAS1, ZNF837, THBS4, DACT3, KCTD16, LMTK2, B3GNT4, TUBA1B, ZNF574, IL1R2, PPP1R36, CHAMP1, MLKL, RGS6, PARP6, LDOC1, NHLH1, ANAPC13,
TJP3, WEE2, DNM2, POLR1E, SMAD9, PPA1, CTXN2, PURB, STARD6, ELF4, CENPI, POP7, PNRC1, CDC42SE2, FBXL3, IQCJ, ZNF280C, BNIPL, FUS, TLX3, TRIM67, CAPN10, ANKRD30A, AHR, MDFIC,
TNFSF15, H4C7, ACBD5, TEP1, FHL2, SRXN1, ABHD11, KCNJ5, EDNRB, BLOC1S3, KLRG2, CT47A9, SAMD4A, MCUB, C11orf68, KSR2, BRICD5, DHX37, MAMLD1, EPS8L1, PARP2, CYP2R1, CFAP119, TM9SF1, PLAAT5,
SNX1, ZNF699, NUP42, ZNF676, NUDT4, TCEAL5, DNAJC25-GNG10, NAB1, FBP1, RARS1, CMPK2, ZNF91, KLHL8, PIWIL3, DEFA1, PHYHD1, RUNX2, PRR7, MAD2L2, SIGLEC6, SLC25A11, CLEC16A, PFDN1, ADK, C1QA,
SGF29, APLN, KAZN, CFAP221, TSPAN33, ST3GAL4, BUD31, FAM25G, CES2, MB, ZNF429, RADX, THRA, ANKRD34B, EARS2, GTF3C1, ECM2, EIF4ENIF1, SMUG1, LTB, ADARB1, FNDC8, HSPA13, MYOF, RETREG1,
ERCC6L2, CAMK1G, TARS1, ZNF275, GEM, VCX3A, SULF1, SIL1, BANP, CLCN5, ZNF691, COG8, FBXO11, SP9, TMEM144, TIMM8A, LRRC59, PDIK1L, TRDMT1, ZNF664, POTEI, POGLUT2, OR10V1, NRSN2, IFITM2,
KCTD20, LRRC10, POLR3K, MCEMP1, UPP1, TTC39C, ANGPTL3, ADGRL2, ARID4A, CD52, LINC02898, SPATA9, ZNF568, PI15, TMEM60, UBFD1, DEF8, EPHB4, EHD4, MAPKAPK5, TMEM176B, NTSR2, ITIH2, KIF4A, CAPNS1,
B8ZZS3, SLC25A26, ASAP1, UBE2N, TMSB15A, HARS2, RPS25, GGT7, VIPR2, ZNF680, RAD51AP2, PROX1, KRT2, KAZALD1, PHF13, DTHD1, SLC39A11, HLA-DQB1, CNKSR3, LAMC1, EMCN, DNASE1, MATR3, COA4, ABCD2,
RAB3B, ADAM29, MMP26, RAB7A, MRPL32, H2AC16, PSMG2, GPRASP2, MARK1, SUV39H2, TRMT2B, BCO1, MICOS13, PID1, MAP1S, LZTS2, MYCBP2, PPP1R21, GP1BA, SMPD2, PARP14, FABP5, KDM4E, WAPL, RBBP6,
VMA21, MRPL57, PSMG3, TNK2, PSMC1, GABRA2, CYP39A1, SIM2, APOBR, SKOR2, GARIN4, ADGRG3, UROS, MLL4, ALX3, LOC100288966, E2F1, ZNF414, CCDC66, BMF, MYO1E, TWF2, NMI, C14orf119, MTARC2,
EEF2KMT, YARS2, HEATR6, CCDC127, CYYR1, RPS9, TAB1, TUBD1, TEX2, ACVR2A, DTWD1, PGRMC2, ENTREP2, ABCB9, FMNL2, TDP1, NLGN4Y, SPATA24, DLGAP5, FDX1, LOC100286914, CAGE1, CKAP2L, ABRACL, PAQR8,
SYCP1, IQCN, ROBO2, PLBD1, NUP160, NUDT15, FBXO15, DHDDS, DCHS1, FRRS1L, ARL14EP, ZBTB24, COX4I2, STXBP4, ZNF726, USP36, EPB41L3, NUDT16, ALG1L1P, B8ZZR3, ABCB8, F8, FAF2, PDE1C, ZNF512B,
B3GALT2, KBTBD2, PARPBP, ITGB1BP1, RPL6, LYST, NDUFA5, SLC16A11, RAB37, ZNF212, IDI1, CREB3, RSPO3, ASB7, LNP1, DNAJB5, C6orf136, SDR16C5, ASXL3, EIF3E, CD40LG, PERP, PCDHB6, PAFAH1B1, KCTD5,
SQOR, TPCN1, PCDHB1, ANKRD36C, ATCAY, PDILT, TTLL4, PPIB, H3-3B, TMBIM6, PLAA, USP13, CTDSP1, PGAM4, ABCA7, MRPS18C, NUMBL, PCIF1, DDX27, HSPA2, LIX1, TTC23, SMC3, TREML2, ISOC2,
CES3, FGF7, CROCC, CLU, ZMIZ1, NDE1, SYT8, ENTPD3, ALKBH2, PPP2R2A, TSPYL6, RAB9A, TMEM45B, SEPHS2, VAC14, MIIP, PI4KA, FLVCR2, LSS, NUDT10, RTP5, C11orf58, RSU1, ZNF570, PTPN14,
CXCL10, MUM1, MELK, OSBPL7, B4GALNT2, NIM1K, IDH3A, RAD23B, NRDC, SAYSD1, ZNF480, PDP2, CWH43, ST18, GPR22, MBNL1, LINC01620, INHBA, MEP1A, CEP126, FAM220A, AP1M1, Q9H388, ATP6V1C2, AZIN1,
TRMT61A, NOSTRIN, HBD, WDR26, PAX7, FZR1, SLC39A4, USP17L30, POLR2J3, UBAP2, PEAR1, FCHO1, FOXO1, MFNG, INSIG2, SPMIP2, SH3GL2, SYNRG, CEP72, INTS6L, CAPZB, CORO1A, GCNT2, SYT15, BMP8A,
SLC35F6, RCAN3, VCX2, SYT12, CCNA1, RGPD1, YIPF2, NAALADL2, ERLIN1, GTPBP6, LARP4, H4C2, XAB2, CCNQ, TSLIG3C, CT47A4, DHTKD1, SEMA6B, RCN2, VAMP1, IGSF3, SVIP, SP3, IL16, ACP2,
EXOC1, CA1, KLK14, C8orf82, SSC4D, NOPCHAP1, PDE7B, STX7, KLHL5, SPATC1L, DACT2, KISS1R, PAK5, MYOM2, CEP44, RIBC1, DLL3, SOAT2, DENND10, PLA2G4C, EFNA5, IFT80, APEH, TRMT10B, RC3H1,
STK38L, GJA1, TMEM273, SGCE, BCL6, STAC2, GNA15

Gene set: Ovary
